Gene set: Intellectual Developmental Disorder
Species: Homo sapiens
Database: Harmonizome dataset DisGeNET Gene-Disease Associations
Link: https://www.disgenet.org/browser/0/1/0/C1853755
Set type: disease
Association: gene-disease associations curated from genetic association studies
Measurement: genetic association by data aggregation from genome-wide association and other genetic association studies

Genes (16):
BCL11A BCL11B BRPF1 CCNK EIF3F FBXO11 GNB5 MSH6 OTUD6B PAK1 PPM1D RORA SCAPER SLC45A1 TBR1 TRMT1
